H2AFZ (part 4 of 4)
Homo sapiens, Harmonizome dataset ENCODE Transcription Factor Targets

H2A histone family, member Z. Histones are basic nuclear proteins that are responsible for the nucleosome structure of the chromosomal fiber in eukaryotes. Nucleosomes consist of approximately 146 bp of DNA wrapped around a histone octamer composed of pairs of each of the four core histones (H2A, H2B, H3, and H4). The chromatin fiber is further compacted through the interaction of a linker histone, H1, with the DNA between the nucleosomes to form higher order chromatin structures. This gene encodes a replication-independent member of the histone H2A family that is distinct from other members of the family. Studies in mice have shown that this particular histone is required for embryonic development and indicate that lack of functional histone H2A leads to embryonic lethality. [provided by RefSeq, Jul 2008] (NCBI Entrez Gene Database, 3015)

Link: http://www.ncbi.nlm.nih.gov/gene/3015
Set type: transcription factor
Association: target gene-transcription factor associations by binding of transcription factor near transcription start site of gene
Measurement: transcription factor DNA-binding by ChIP-seq

Genes, continued:
IL20, EMILIN1, LRRFIP2, ATF7, MIR596, C2orf15, KIAA1671, CTHRC1, LEPROT, MIR615, FLJ42393, MED24, MIR647, HYDIN, ASTE1, HOXD9, HS3ST6, CEP85L, ITGAE, ATP6V1C1, BLOC1S1, GOLGA4, KRTAP13-4, KL, APLN,
LNX2, CD164, MIR181B1, CASP7, GRM2, LOC100128176, MGP, JAG2, DACH2, AOX1, AIPL1, CYRIB, L3MBTL2, LYN, EXOC3L2, ACADS, GRK2, LOC339568, ALMS1P1, FGF13, MIR4273, EIF4EBP3, CHST15, MIR18B, ADH1A,
GPR179, EXOSC3, ATP8A1, MIR9-1HG, CGB8, MIR3165, ATPSCKMT, BAGE4, ERO1B, HEXIM1, CST2, LCE1C, MIER3, MIR3155A, GJD3, BANF1, CLINT1, ITGB3, COBLL1, CITED1, DNAJC4, GPR21, ADGB, MIR4280, ARMC8,
ARHGEF11, DGAT2L6, MIR4464, GOLGA2, MIR4451, DGUOK, MIR3197, HOXD1, ALG13, HARS1, MIR4522, MIR4443, ABLIM3, HPRT1, MIR4757, DNMT3B, HRH1, MIR4309, DEF6, RTL8C, KLHL7, DLST, HSPB9, ATP6V1B2, DYNLT1,
DLAT, EFCAB13, ATF2, INTS10, LIN54, CYP2R1, COLEC12, HEY2, LYZL1, FHIT, HR, ANOS1, ELMOD2, GLRX5, HOOK1, ARL16, CPN1, MIR510, KCNJ4, HOXA11-AS, FCAMR, CLSTN3, LOC285627, BCAS1, BHLHE40,
IL10RB, ANAPC16, HSPA2, DCSTAMP, CPAMD8, DNAJB4, GDF7, CD14, DENND11, BTNL8, ARMCX2, ELAVL2, HOXB5, LSM10, DCAF16, ANKRD37, MIR521-2, LTB4R, LBP, LRIG3, A1BG, MIR3180-5, CLCA1, HUNK, BBS4,
CTSV, A1CF, H2AP, DRD3, DYSF, HOXA13, CEP83, ARHGAP24, JPT1, CHD1L, FBXL2, KRT17, CACHD1, HDAC2, MLF2, HTATIP2, MIR412, ABHD8, GCNT3, MIR4802, BEND5, IL1RAP, INTS12, MAPK1IP1L, FNDC8,
LOC283332, ARRDC5, KLHL23, NIBAN2, HRCT1, ITFG2, HCG25, MFSD2B, MIR195, IFITM2, BMP1, MIR548C, GABRA3, CD274, LOC645166, CTU1, CIAPIN1, TEX47, KRT35, KALRN, GSDMC, DMRTA2, ITGA9, LRRC46, FAM110A,
CLDN2, COQ7, FAM89B, HDLBP, CTRB1, FOXI1, KLF13, COX6B2, GH1, BAG3, ALKBH2, H2AC8, COL9A3, CISD2, EFCAB11, HEPHL1, RIGI, GJB6, IFFO2, LINC02393, DMXL1, ADAMTS12, GPR39, LOC100507140, ATP5MJ,
FLJ12825, KRTAP2-4, DCTN1, LRRC49, CEACAM6, FAM135B, LBX1, EDA, FAM184B, MIR760, GCC1, MIR181B2, MFSD8, GPALPP1, C1QTNF8, DIDO1, C21orf91, HDAC7, GPR155, CFL1, CEACAM21, BTG4, IL17RB, CDH18, LOC284661,
LINC00593, ANXA5, MIR3936HG, BEGAIN, DIRAS3, FGFBP3, IL25, BID, CELSR2, HEXD, BCL11B, CXCR2P1, BHLHE41, MAD2L1, CAMKMT, GON4L, DPM1, MIR636, EPG5, LRRC66, DENND1A, HCN4, CRIPAK, HEPACAM2, MARK2,
ALS2, GTF3C1, ASB18, IL18, HSDL1, FAM201A, MIR4733, SELENOI, KPRP, LPA, CERKL, IGLL1, KCTD1, FTCDNL1, ACTR5, DEFB134, FRY, DSCR8, HCCAT5, MC2R, MIR4465, FAH, INPP5F, EWSAT1, DTWD1,
HPGD, DOK6, BLOC1S1-RDH5, MIR4436A, CENPK, KDM3B, FOXJ3, DDC, FOXP4, C6, EHD1, LOC285692, DRG1, FSBP, LOC100506388, BFAR, MIR589, KREMEN2, HEATR9, BBIP1, C8orf48, GDPD2, CAPNS2, CLEC12B, GDF3,
CCDC69, KHDC3L, CALCRL, MAGEB4, LPIN3, LCP1, MAP3K7CL, CNR2, FEM1A, LOC100506804, MIR141, LOC400548, CABP1, ATG14, DR1, ALB, MIR642B, ALLC, MIR1227, IFNA4, DIAPH2, TEDC1, ELOVL3, HMMR, ARHGAP35,
LINC00511, HOXA5, B3GNT3, LOC286190, CYSLTR1, CEBPB, MIR570, LDHD, C1QL2, HACD1, CYTH1, BCL2, CRIM1, ALDH3B2, C11orf16, LINC00652, LCE2A, CALR3, FXYD7, SLEAR, BAZ1B, LINC00421, MKNK2, ITPRIP, ADNP2,
ZNG1B, MARCHF11, FBXO45, GEMIN6, IL13RA1, DNAH9, BTBD6, GGACT, HGC6.3, KISS1, KRT7, MIR450B, LOC729080, CAPG, COX7B2, KRT6C, FMO5, FBXL5, IQCF3, LIPN, GLI3, DGKK, MAP2K2, FAXDC2, CNBP,
GLRA4, INTS6, ATP6V0A4, ARSA, LOC93622, DSTN, DMAC2L, DMBT1, FBXO32, LINC01565, KRT18, GRAMD1C, H2AC16, CAMP, ANKRD18DP, MANF, DELE1, IRX1, DOK1, IGSF8, LRCH1, ADRA1D, MIR132, C1orf185, GSG1,
CENPV, CDH22, HSD3B2, ELOVL1, CGGBP1, CYCS, CD22, DAOA, MAGEF1, ACAD11, MIR223, EIF2S1, FGL1, CDK13, LCE3E, CD84, CFLAR, GHRH, INAFM1, HDAC10, ICE2, MEIS2, HSF5, GRIA3, AMBP,
CRYBA4, DDX24, CIBAR1-DT, LAG3, MMEL1, AMT, CCDC169-SOHLH2, MAVS, WASHC5, LOC494141, IGSF6, MIR490, MIR4708, CAPN11, KPLCE, EMC3, EXOC6, LRRC69, LOC389705, KDM5C, CNOT6, EPCIP-AS1, BPESC1, FRMD6-AS1, DTL,
MIR3119-1, KIRREL1, FGF20, HHLA2, ANKRD16, LOC100130093, LINC00226, ELL, MIR874, KBTBD13, ERN2, MED20, MIR4638, CHN2, KCNH8, JMJD7, LOC100287792, GRB2, AUTS2, FBLN7, ERLEC1, LINC00347, FLOT2, ELOVL2, MAT2A,
DHFR, LINC00488, EGFEM1P, CCT5, ATP10A, CANT1, MED31, DGKB, MAL, GSTT1, CST9, AK5, MLEC, SNHG28, LRRC3B, BRCC3, FAM161B, ATP2C1, ACAA2, LINC00466, ERP44, KCNS3, ANGPTL5, CAPS, EFNB3,
FHAD1, SOFU1, MIR3200, FGF9, ABCC13, CHLSN, ARG1, CNDP1, MAPK8IP2, FASTK, LOC644554, LAPTM4A, ITM2A, KPNA2, LOC100287846, B4GALNT4, MIR130A, EXO1, LINC01546, ARK2N, FAT4, CLP1, FAM221A, KIF2C, ADGRE4P,
ANGPTL7, DPP9, AP3S2, BEST4, EAF1, RETREG3, ARHGDIG, HOGA1, DCUN1D4, CPZ, LOC645513, C1orf210, CHST9, FGFR1OP2, KRT36, DLK2, IFNB1, CERS4, ALX1, MISP, CACNB3, ADAMDEC1, LINC00469, ACSM6, POFUT3,
LPO, HLX, MCM2, BAHCC1, ADGRF4, KIAA0319L, LRRC2, LOC145837, HBEGF, ARL4D, LANCL3, IFT80, PLPPR3, HEXA, GTF3C3, MICAL2, LOC100505658, ANKRD40CL, MIR575, DUSP23, MIR302F, ETV5, MIR563, COG8, G0S2,
C12orf57, MIR26A1, LOC100507194, ECT2L, SLC60A2, AKAP8, ANKRD30B, ANKH, MIR4302, LINC03042, DGKI, ALG1L2, FOXN3, TMEM94, ADGRV1, MIR200B, HNRNPA1L2, GLA, CLTA, CDKL5, KIF14, GARNL3, JRKL, JADE1, HCRT,
KLK6, HTR7P1, HBS1L, LOC644838, HAS3, ELL2, MFAP3, MAP4K4, DNAH2, IQCF1, LINC00494, ERCC5, LINC01549, CDCA4, B3GAT3, MINDY2, EXO5, DVL1, LOC643770, CYSTM1, MMP12, KIAA0825, ARSH, FOXJ2, CPQ,
IFI35, CCDC3, LINGO3, EIF2B2, COMMD8, ASB4, LSG1, ECM2, MAGED2, MIR4520-1, IGF2BP1, KRT32, ATAD3B, ANXA10, MIF4GD, CFAP144, MIR3613, ZFTA, C18ORF21, DPY30, KIF4B, MAP2K5, FAM222A, ADAMTSL1, CD58,
GNAI2, LOC729966, DISP1, KIF26B, E2F8, BPNT2, CEBPD, EID2B, FSTL1, C8B, CAV1, AIMP2, GNAI3, HOXB1, LMF1, KLHL5, LINC01550, CETP, FAM161A, AXL, MIR3944, GHSR, CSTA, DMRTB1, MIR3926-2,
HADHB, COL11A1, DMRTA1, DNAJC15, EIF4H, FKBP11, ARF3, CMTM8, ATOH7, TSLIG3B, CD93, HIKESHI, FBXO5, FAM20B, LOC648691, MACC1, KRTAP4-9, ABCB6, ATG13, INAVA, AS3MT, CNTROB, COX6A2, FN3K, DICER1,
ACKR1, MIR34B, EIF4G1, MIR4665, MIR107, LEFTY2, ANKRD65, MBD1, CDH5, CDCA7L, INTS13, MEGF6, BTBD3, C11ORF48, HNF1A-AS1, IER3, H2AC19, BTC, MAP4K2, MIR152, GIMAP5, DEPP1, CNTRL, LINC00254, ARID3C,
GNAZ, FUNDC2P2, MED14, ARHGEF4, LRRC58, DCUN1D2, CASP12, MIR106A, MIR1914, IARS1, ABAT, DUSP21, GNG12, LOC100506085, ABI3BP, CLMN, CALY, ALAD, FAM53A, LOC401052, ETFRF1, MED1, MAP7D3, CSTF2T, BCAR1,
CHCHD7, GZMA, MIR599, F2RL3, ALPL, LPIN2, ITCH, CRP, ALDH9A1, EWSR1, BAALC, MIR299, MIR548D2, LOC100507389, GPR75-ASB3, IFIT1, MOSMO, AAGAB, FXR1, H19, FBXL15, MICALL1, HPDL, MFSD6L, FLJ21408,
SMIM45, FBXO8, CNTLN, COG7, EARS2, CARD9, GRID1, APOL1, LRRC61, LOC100652770, ALG8, BET1, CA6, KIF18B, DOHH, DCAF12L2, FGD2, IRF6, ADAMTS6, IQGAP3, DNAAF3, DCHS2, MID1IP1, COCH, IL5,
MIR3687-1, CCDC86, MIR4784, EEF1A2, ANKRD7, BCL2A1, GPR35, KLHL31, CBLC, ARL2BP, ALDH16A1, FAM8A1, AMIGO1, FDX2, GJC1, ARF4, AMMECR1, CREG2, MIR4468, LRRC31, EGR2, DUSP10, CLN6, HDAC8, MIR3151,
GOLGA8B, ERO1A, FZD1, CNPY3, ITPR2, MIR2054, GPR75, METTL16, ABO, GFI1, ARL6IP4, MIR30B, ACP2, GPBP1, MIOX, CNMD, CHRM2, LOC100132781, LOC283335, BCL9L, LOC440300, BIRC8, FTL, MIR3065, LMX1A,
EHD2, GRM6, DSCAM-AS1, ETNK2, SLC33A2, ARHGAP10, CCNB1, MAP1LC3C, ALKBH5, DISP2, CTIF, MEG3, DDX39A, MIR934, H2AC6, AMBN, LOC100129924, F13B, CXCR1, LSMEM2, CAMK2G, FLT3LG, LY6K, GLG1, CD28,
BAIAP3, CTDSPL, KRABD4, FREM1, CIAO2B, LOC100130899, MIR3615, GSS, LRRC59, EPAS1, FAM138D, MICU2, INPP4B, EMG1, FUNDC2, DDX31, FLJ39080, DARS2, CCDC117, CTSL, COL6A4P2, DOCK1, MIR4773-1, BCS1L, DPPA2,
C3orf18, ANKFN1, ARHGAP28, H2BC17, LRRC36, LRCH4, EID2, ANGPTL3, IL1B, EFCAB12, HSPA12B, KDR, DNMT3A, MIR4251, GHRLOS, HARBI1, MB, FAM24B, IFNA5, GPI, FAM114A2, TSLIG2, GCG, LOC399815, CFAP418,
GGTA1P, CYBC1, GDF10, CCDC184, CYB561D2, G3BP2, FXYD2, MED18, ERVFRD-1, HIC2, GATA3, DLEC1, FAM91A1, LOC100507387, DNAJC9, DIS3, HSPA13, CEACAM1, RUSF1, GPC4, GKAP1, DHH, TCIM, MAPK10, BBS12,
DPEP1, ANP32D, MMAB, CIT, CLN8, FRS2, DRC3, HOXC11, CLCN5, AKAP9, MARCO, KRT85, FZD7, KCNA7, DTYMK, B3GAT1, BICRA, DNAH17, ACADVL, CCNA2, LHCGR, METTL5, GSK3A, FOXG1, ABHD14B,
KRTAP10-7, C8orf33, GGA1, MIR497, DHRS4L2, ARHGAP4, BCLAF3, ATP6V1A, FKBP8, FBXO28, GYPA, MED30, GBA1, CRAMP1, KCTD5, CHL1, CRSP8P, LHPP, GEN1, MED6, HAR1A, INSC, APPBP2, ADGRA2, LOC100128361,
LAMP1, ESX1, FAIM, MIR378D1, HOPX, DMAP1, MIR4446, ELP4, LINGO1, ETHE1, LOC284798, DEXI, ATOH8, DEFB123, TMEM277P, FAU, HIVEP3, CDK15, KRTAP21-3, CA9, CYP39A1, FBXO25, JAK1, MIR23C, CACNG3,
CAPS2, HRH4, FBXO40, GUCY1B1, ITIH6, SHLD1, ARHGAP44, JOSD1, ASH1L, COL26A1, ALDH1B1, EYA1, TMEM121B, MIR1207, MEIS1, ERICH3, EGLN2, IGF1R, HIC1, ANTXR1, CACNA1B, LOC286370, AFF1, MAEL, LMO4,
ADH1C, MIR4735, CCNH, REXO6P, GABBR2, VSIR, DFFA, AHCY, HM13, LOC643201, ANKRD40, ABCC8, GPR65, CD48, KRTAP3-3, ATP6V0D2, FAM135A, BECN1, ENKD1, MIR4678, PABIR1, FAM66B, GIPC1, AFAP1, IPCEF1,
LRRC45, MFAP3L, LRRTM3, MIR4299, LYRM4, GPR17, LOC400794, FOXF2, LRRN3, B3GALT4, IL40, CCDC71L, HSF4, MIR4646, IL17RE, MIR3119-2, KLRB1, KCNQ1DN, CROT, ESRP2, ALKBH1, MEP1A, LDHAL6B, MCCC2, ARHGAP12,
LOC100507391, CFAP61, CEP120, TLCD3B, KLRC3, MAN2B1, GP6, CDKN2A-AS1, PLAAT1, GNAL, CLCNKA, MFHAS1, RTL6, CAB39L, KIF18A, MEIOB, ALG12, FAM241A, COL24A1, AMDHD2, ATG7, CDX1, CCDC28A, LOC400685, HMOX2,
MIR3150A, CSF3R, GPR45, CES1, HSF2BP, MIR504, MCF2L-AS1, GOPC, HDGF, FANCA, GNA11, CD37, CRYGN, BCL7C, MIR4750, DCPS, KCTD6, ASIC3, BCL2L2-PABPN1, MAD2L1BP, FERD3L, BHMT2, DPYSL3, GNAI1, EVA1A,
KCNK6, GATAD1, LINC00273, KRTAP5-8, CLXN, ADK, MRNIP, JAKMIP1, CLEC2A, EPHA4, BCL9, KLHL6, DOK5, AHI1-DT, LGR6, FEM1C, AARS2, LINC00597, MIR124-1, GABARAP, KLF8, FAM220A, GUSBP1, OTULINL, CPEB2,
MIR526B, MIR4658, GPR148, DHX38, COA4, CDC37L1, CFAP107, LAMC3, HAS2, ARFIP2, ADRM1, LPGAT1, LAMTOR4, KRTAP10-3, GSC, MAPK15, LINC00326, MIR518D, MLST8, BPIFB4, GJB5, ANGPT4, DCN, MIR5047, IL11RA,
ECSCR, HS3ST5, DHX34, CD6, IER2, KLB, ATAD2, DOC2GP, MBD3, ANKRD27, LOC100499194, C14orf119, DDRGK1, ENOX1, HNRNPH1, IKZF2, IL17RA, H2BC20P, JRK, MIR3976, S1PR3, CAPRIN1, ACBD6, DEFB122, MATN4,
KCTD11, GABARAPL3, GIT2, CNRIP1, CCL20, CA2, EIF6, CCDC172, MIR921, ATP2A2, APBB1, KRT82, MIR9-2HG, CIB3, ERCC1, ESCO2, DEFB129, GPR137, C1QC, BTBD10, FOXE3, LENG8, GP1BB, MIR9-3, ITGA3,
BAHD1, EID3, INMT, HYOU1, LEO1, MAX, KIF3A, MIR4526, FGL2, FRMPD1, ABCF3, ABCB8, FKBP10, LIX1L, NMRAL2P, MIR4257, BMPR1B, GRPEL1, CASZ1, CTCF, LOC653486, B4GALT2, BSN-DT, MED22, FAM107A,
MAU2, CCR1, ATP5PD, FOXR2, ANXA11, MAP3K11, LRRC37BP1, CIMIP1, CD300A, ATP5F1EP2, LOC100129083, MIR3185, JAG1, CD1B, DHRS7B, APCDD1L, CHRNA7, CHCHD5, AKR1B10, LOC728613, STPG3, LCE3D, HCN3, MIRLET7I, METAP2,
FNDC3A, MIR3610, KCNMB4, CT83, DCTN6, CGREF1, LHX5, C5orf15, MIR211, CDYL2, ARHGAP19-SLIT1, EVI2B, AIFM1, CUL4A, C20orf141, C18orf32, LXN, HAT1, CRCT1, MIR3202-1, MAP3K9, GCN1, DOLK, ANGPTL2, EFHB,
KCNIP4, MAGEL2, DDX1, BBX, DAO, MIR548A1, C12orf76, DSCAM, LOC100506469, MADD, FRA10AC1, LCK, ADGRG3, DYNLRB2, GRINA, LCN9, HSD3B1, CXCL2, EXPH5, CCL14, CNTNAP3B, ATP13A4, FNTB, EIF3J, AMMECR1L,
ENPEP, GPR153, LOC100132111, MIR548J, AGTPBP1, CFDP1, LRR1, CAPZA3, MGST2, FMO4, ENPP5, LOC100240735, MIR4650-2, KLHL13, DYDC1, KLK8, CEMP1, AMD1, H2BC5, MIR182, CAPN5, IL17RC, APOBEC2, LOC100507377, DNM1P35,
LOC389033, LINC01621, CMTR1, DBX2, MIR34C, DIXDC1, ATP6V1G2, DUSP22, GIMAP4, ALDH6A1, FSTL4, ACSL4, ADSL, AACS, BIRC5, KRT24, MIR3173, LOC401324, ADAMTSL5, CCRL2, FAHD1, ACTA1, CSRP2, FUT5, GULP1,
ACE2, COX5A, DNTTIP2, MEGF11, MIR548H3, LAMP3, MIR516A2, GAGE2E, BTBD17, EPHX4, CMTM1, GLRB, DPEP2, CACFD1, MIR4533, BOLA3, MIR4457, CD226, CC2D2A, ATP6V1G1, AFAP1L2, HTT, TAMALIN, CLPSL1, ARMC5,
CHRNE, ARMC9, IRF1, ADAM3A, GGT6, KCNH6, INKA1, KDM6A, ITGB8, BCORP1, CD4, H4C9, CPLX4, MIR4752, GAL3ST2, MIR541, CDKN1B, GMNC, KCNA6, CCDC106, CSN1S2AP, EHBP1, ARHGEF16, ERGIC2, LOC727710,
BRD3OS, ENO1-AS1, MIR548AD, ALKBH4, IL2RG, IL10, MAGI2-AS3, DCTN4, DUSP5, MAPK8, GMCL1, LRP2BP, GALNT15, MED17, ARRB2, MIR326, LOC100130417, MIR532, C16orf89, ALDH1A2, CCDC43, CTSZ, INTS4, CCL1, FAM151B,
DRAM2, MIR450A2, GRIA1, MIR4536-1, ABCA10, CFAP210, IL17D, LOC151174, AGO4, ELN, HENMT1, IQCC, ACSL1, RIPOR1, FAM131A, DCP1B, LOC100289650, EPB41L5, FRAT2, IL17A, CLPP, CFAP90, LINC00265, IL4R, HINT1,
CCDC90B, GASK1A, LOC653653, DMC1, CEP85, LRP12, ERG, KNCN, CHRNB3, BLID, ARHGAP36, HAUS5, CKMT2, AIG1, ESRG, CYMP, IFI6, MIR663A, CDK5RAP3, AA06, BTBD18, MIR3156-1, FAM178B, MILR1, MIR639,
HBD, CCDC54, ATP1A1-AS1, ADAMTS19, CELF1, IDE, MIR20A, DEFB121, DPF1, ANO3, MAGEC3, AFF3, GNRH1, LOC341056, DZIP1, CHEK1, MINDY4, CBX7, ARL5C, FAM124B, FAM107B, DCAF17, TAFA2, IGFBP6, ADD3,
ACADSB, FLRT3, DNAAF2, SINHCAF, HIPK2, CRPPA, MIR648, LOC645434, LOC100129935, LGALS3BP, QTGAL, GLOD4, B3GLCT, MASTL, GTSF1, METTL6, LINC00052, C6orf62, CEP164, ERCC6, MGA, BMF, IDUA, CHPF, DNAH6,
CCDC88B, EPRS1, GRHL3, CPXCR1, CD24, LGI4, CACTIN-AS1, KRTAP9-2, MAP3K13, FHIP1B, EEF1D, FLG2, ARL13B, CDH17, IDH3B, GAGE2C, DPY19L2, GSDMA, MEGF8, LYG2, ADCYAP1, DNER, GAGE7, CARMIL1, CAPZB,
FYB1, ZFTRAF1, KCNK15, BAGE, MIR548M, ILKAP, LOC149950, MAP3K5, MMP15, BCL11A, FZD2, MED4, GGT1, EPS8L1, LOC100506990, GLCE, LOC100129345, MTRFR, G3BP1, IGFBP5, CES5AP1, KATNBL1, FTSJ1, H4C12, EGR1,
LOC100505817, CDC42BPB, MIR335, FEZF2, FGFBP1, DNAJC9-AS1, MIR1276, FGFR3, KLF15, BRSK1, PRXL2B, MIR618, GCFC2, HHIPL2, CALN1, MIR3928, LINC02693, ACOT11, KLRK1, APBB3, ARHGAP32, ARPC4-TTLL3, DPY19L3, MAP7, DCAF11,
LOC728743, LOC100287042, CEP78, HSP90B1, CEP170P1, ABCD2, AMFR, LNP1, LOC389332, LOC643923, PIMREG, CCDC110, MIR4308, MIR656, CSTF1, SRARP, CD80, MIR559, LOC200772, ATP12A, C1orf115, HOXA10, LINC01554, ATCAY, GBP3,
GPX5, KIAA1614, LOC728819, ANKS1A, MIR30C2, FUS, CD1E, AKAP6, KRT15, MIR3167, IQSEC3, ANKRD9, MIR569, ENOPH1, ANP32B, CLEC9A, CXCL8, MGAT4B, IL4, ABCC1, HECTD2, ISM1, CARM1, DNAJC27-AS1, ENO2,
KRT23, INO80C, DTD2, TERB2, CEACAM3, FHIP2A, AARSD1, GGH, HIGD1A, MIR4515, ODAPH, GNG2, IFT20, LRRC23, CASTOR2, MIR614, AKR1B1, CCDC85C, CSHL1, BOP1, FOXP2, LOC100505918, ITPKC, LECT2, ENPP4,
AADACL4, LPCAT1, FRMD8P1, CLDN6, TEDC2, KRT12, GREM1, MASP1, DRC9, COX7A1, LOC100506368, ADA, AKAP1, GPC5, ATPAF1, DLX1, MIR762, LINGO2, SLC71A2, DPF2, MCC, ANTXR2, CDK1, MAPRE3, MIR2276,
FAM169BP, LOC284865, LSM4, CCNL1, HMGB1, MCOLN2, GPR132, DNAH8, EPB41, BRAT1, LOC646862, GCSAM, ABCC10, DBX1, GEMIN2, GALNT12, LRRFIP1, ADH1B, FCHSD1, BPHL, FCRL5, DMAC2, MIR802, GREB1, KBTBD4,
HBM, ARHGEF15, DDX25, FKBP6, IL15, MIR3120, DLEU2, HYAL6P, CIAO2A, LIMCH1, ASB15, C8orf58, LGALS7B, LOC399715, IFNA22P, PLAAT2, ATPAF2, FZD8, EPS8L2, LIPI, KLK10, CNOT4, KIAA1143, MIR381, LAT2,
DNAJA4, DNAJC24, LPAR6, CHAF1B, COX18, ABCB1, GSPT1, MAMDC2, ICAM4, AIFM2, CYB5R4, BAG1, MIR346, FANCG, CRYM, FAAP100, CTDSP1, CINP, GPRIN1, FFAR4, CSF1, ACTL8, IRX2-DT, CHIC2, KAT6A,
ASCL1, MELTF, CMAS, MIR33B, ACTRT3, KRTAP10-9, MCMDC2, DTNB, APOC2, DENND1B, AADAC, ENSA, BMP3, LRRIQ3, MIR1246, LOC283731, COG5, ARMC6, EPC2, ACTR1B, CERT1, KRTAP4-1, CAPN2, KIFAP3, CD72,
CCL5, FGFRL1, MIR3666, ZNG1C, MECOM, LOC339975, MIR4761, HCRTR2, MIR101-1, IRF4, DISC1, KCNJ15, CMTM3, IFI44, LOC100507577, CYP27B1, LNPEP, DANCR, LOC283693, JSRP1, MIR612, ITIH2, CLCF1, GPR63, CD247,
ABT1, CEP57, INCENP, MIR659, BCAT2, DAW1, MIR548Z, MIR550B1, DDI2, MELK, IFT27, HS3ST3B1, MIIP, DENND4A, GLYATL1, DCTPP1, CAMSAP1, CTSC, INPPL1, CD163, MAP2, MAGEH1, FLNC, BATF2, C1RL,
HSD17B1, CLLU1-AS1, ARHGAP31, LOC100335030, ACSF3, CYP4F22, AGAP3, LOC100132831, CAMK2B, FLJ13224, ATP4A, GNL3L, ETV2, CD1D, IFNA1, IGFBP1, KAT5, CCR7, AFG3L2, L3HYPDH, MBNL2, TOP6BL, FBXL19-AS1, KRTAP20-1, EMBP1,
IRAG2, FNIP1, H2AX, EPM2A, MIR4270, H3C2, INTS4P1, CSPG5, ILRUN, MIR3160-1, LIPT1, MAP3K20-AS1, ARAF, MMP21, GUCY2D, FARP2, EFR3A, FAM27C, CMA1, CEP126, HSD17B12, AEBP2, KICS2, MIR4508, GBP6,
GH2, FNTA, CALM1, FTH1, AK1, KNL1, HSD17B11, IRF2BP1, GLS, KHDC4, MAPKBP1, LOC100379224, ANKRD26, FOXRED1, LSM14B, CITED4, ABCD1, MCTS2, MIR1245B, CFH, LNX1, MIR548F2, IFNL2, ENPP6, ARHGEF40,
CIMIP2B, LINC00477, GCNT4, MIR2110, GPHN, BBS10, LOC100129361, CHMP3, GRIN2C, PGGHG, FES, ACSM5, FARSA, GSX1, IKBKG, CSTB, GZF1, BMAL2, GSTM5, LOC646999, DNAJC1, C2orf76, CYP2B7P, IMPACT, HOXD8,
LMO2, MIR17, H2AC25, AUP1, HDHD2, CCR5, MGC72080, LRGUK, FUNDC1, ENTPD1, CDK2AP1, LRRC56, CYP1A1, YJU2, C6orf58, MIR4325, AADACL2, HSPBP1, H2BC26, ANKRD53, APLF, BRIX1, ADAMTSL3, KRTAP13-3, ABLIM2,
ETV1, FANCM, LOC284080, CLVS2, OGA, KCNJ12, CPXM1, FZD6, MAP1B, GTSE1-DT, MIR153-1, FSCN1, MIR487B, DDX43, GMNN, CACNB2, ALOX5, HSD11B1L, IFT57, MEX3D, ATP6V1E2, IL22RA1, LCA5L, ARL2-SNX15, CPEB4,
CLTB, CLYBL, KLHL21, HERPUD2, AVEN, ACAD10, AKAP11, MFRP, LOC284950, DNASE2, GABRG3, GUCA1B, AHNAK, ADSS2, COX6B1, LRBA, C16orf96, ATXN10, BARHL1, MMD, LIPJ, ELP5, LMCD1, DNAJC12, DHX33,
IL34, CCDC74B, CD44, DDX19A, LOC100132215, LINC02897, LYPD5, MIR320B2, KLHDC1, LOC100507156, HEBP2, CMTR2, CYP8B1, LRTM1, FEZF1, NIBAN3, BGN, BOD1, KIRREL3, LINC02694, CDCP1, KLHL4, FAM13C, FAM171A1, APTX,
MIR200A, WASHC2C, INHBE, MIR100, ACRV1, FSD2, GIMAP1, DDX39B, C1orf216, CLIC5, GLI2, GANAB, LOC374443, ARRDC2, DHRS2, HNRNPH2, GDAP1L1, CSKMT, ALDOC, CBX4, CASS4, HHAT, LRRC55, LRRC41, ARFGAP2,
FAR1, CLMP, GLIPR1L1, CDC42BPG, IL27RA, EFR3B, LGALSL, CLN3, COL6A2, APOC3, KCNQ4, ITGA10, CYP2A6, MIR3912, FOXB2, LGALS1, HESX1, FHL3, LAMTOR1, DNAH14, HOXA3, APLNR, MANSC1, ICMT, IQSEC1,
CECR7, LOC442497, ASNS, FCF1, CABS1, EMC4, DDX28, KCNB2, MIR1243, MAP3K14, H2BC4, EXD3, DNMT1, MIR617, MBD6, CD180, CHST12, MIR3140, HDX, MGARP, DRAM1, ATP7B, LOC285074, LRRC3C, DECR2,
GALNT8, MAG, A1BG-AS1, COL13A1, HAR1B, CAPN10, COLGALT2, APLP1, HNRNPD, ALDH18A1, KCNQ3, MME, C10orf95, GID4, ITPRID1, CORO2A, LOC344967, ARL1, BCAS2, MIR185, KANK2, MIR16-2, COLCA1, KRTAP4-8, ARMC7,
HEMGN, FZD5, C4BPB, TNFRSF10A-DT, ATF4, CYTIP, CORO7-PAM16, IFT172, CDRT15P3, EIF1AY, MICOS10-NBL1, ABI3, FOXD3, AK8, GPR33, EN2, KMO, AFF2, ATF5, CEP135, AP1M1, CRISPLD2, LOC100507373, CYS1, CHRNA3,
GANC, HASPIN, CAPRIN2, HSD17B14, FKBP1B, H1-9P, SGF29, BTG3, CLK2P1, ALKBH3, BBC3, ADPRH, AP3M2, MIR1322, BAGE5, ELF1, BMP4, EIF2B3, FXYD4, EIF3A, ARPIN-AP3S2, MIR3529, CATIP, IMP3, MIR302B,
ADAT1, LOC100129046, ANO4, COL22A1, ODAD2, ADGRE5, CHKB-CPT1B, IL17B, ANKRD36BP2, CBARP, REDIC1, MINPP1, HERC3, CHMP1A, CPSF3, C9orf85, PCOTH, CYP26C1, IFT46, ASZ1, LOC100507600, IRS4, MIR653, CCNG1, CYP4F11,
LINC02381, MAP3K6, APOBEC3C, DACT3, DYNLRB1, EHD4, MED8, KATNAL1, DUSP1, GTF3C6, AUNIP, IQCH, GLRA1, CARMN, KRTAP2-2, CHEK2, EML5, MLNR, ADH5, FER1L4, LTBP4, ISY1-RAB43, ISCU, MIR4687, GLOD5,
CIMIP2A, GDF11, FBL, ADAP1, CCDC97, FIBCD1, KIFC2, MIR605, FYCO1, C4orf51, MIR1281, LINC00229, MIR642A, CES3, GALNT5, C1orf87, MIR4736, CSNK1E, LOC643733, CLPTM1L, LINC02908, EDAR, ANKRD36B, LOC100505718, GPR83,
FCRLA, FOXD2, HEXIM2, MIR3199-1, ABCA5, LMOD1, KNG1, GMPPA, HUS1B, ADIPOR2, CAMTA1, MBOAT4, CHST7, CRACD, INTS9, MIR3160-2, C1QTNF1, COMMD10, ASAP2, ALOX12P2, AURKAIP1, LOC100288846, ATP11A, CSMD3, MAP2K1,
LDHC, AURKB, MAFG, CEP152, CNKSR3, ESCO1, MMP14, GPC6, CDKN2B-AS1, CCDC197, GNAT3, DPP3, EPPIN, ADGRE2, MBL1P, MEX3B, ERH, IL36G, CRELD1, IST1, CFAP58, LOC389906, CASD1, H4C2, LOC100499489,
MIR1468, LHX1, DMTN, CHML, MIR3649, LINC02909, YJU2B, PLPPR4, CIC, EXOSC5, KRTAP13-2, GLMN, GPR20, TMT1A, DEFB125, BCL10, LARP1, MIR539, GATA6, ANKRD18B, MIR378E, AGBL5, ACP1, LINC00261, FHIP2B,
KCNJ5, AP1S1, LRFN3, CACNA1I, FHDC1, GABRQ, MAML1, MIR548W, LRAT, IFT25, AQP7, CD79A, ABHD17C, MIR4637, MBD5, MIR4490, CCDC25, DGCR2, UQCC6, CHCHD2, CARF, HSF1, LRTM2, HDAC9, CLDN20,
MIR561, RUMY2, CLDN17, COX17, BICC1, BPIFC, CRYBG2, CD177, AP1B1P1, MKX, LOC100132077, INTS11, INSYN2A, HES2, MIR4524A, CTLA4, CYB561A3, C11orf91, MIR4648, ABTB1, FBXO34, INSIG2, GK5, ALG5, A2ML1,
LOC441601, IFNA17, CER1, ARHGAP29, ZNF875, CTNNA2, KRTAP10-2, ASB14, ANXA6, GOT1L1, CISH, CTSK, INTS15, CTAGE7P, KRT13, LOC100506746, CNGB1, CCL26, CHPF2, BMP15, KCNH3, HACD4, MIR4296, MAGEA8, ARL6,
MEX3A, HDHD5-AS1, FA2H, BHLHE23, ATP5MC1, FAM117A, ASIC5, DACT1, ERICH6, KCNH7, MAMSTR, DLX3, EPB41L4B, LRRC42, MAGI2, DAPL1, ADGRG6, MIR663B, ERICH6B, MCM4, CTDSPL2, KCNQ1, C11orf65, GOLT1B, CPNE2,
C3orf62, BRD1, LOC646626, C5orf63, H2AC2P, COX5B, LOC221122, GAS2L2, EXOC2, INIP, LYPD6B, GATA5, LRRK1, GOSR2, GTF2H1, CYBA, KLRF1, JMY, GPR174, GZMK, CXADR, AFAP1L1, CRNKL1, GBE1, FAM193B,
DZANK1, CPA2, LINC01590, HPCAL4, KIF20B, C1QBP, ANKRD50, MEF2B, MIR138-1, HES7, GAGE12F, IP6K2, MISO1, LZTFL1, MIR1305, CDCA8, LOC81691, METTL25, DRC2, FZD9, CHMP6, CSF1R, CBFB, BCL6B, ADPRS,
ABCA2, CYP2J2, EBNA1BP2, ADPRM, KLK5, B3GALT2, CLCN6, AMDHD1, DRC8, MIR4310, KRIT1, WASHC4, DPYD, LYPD2, HUS1, DOK4, MIR548AI, IL19, IRS2, CACYBP, MEPCE, FGFR2, MAD2L2, MATCAP1, GKN1,
FGD6, CD300LB, CEP192, C11orf96, HNRNPA2B1, LOC285889, DHRS4-AS1, DLL3, KCNJ1, ITLN1, MICALL2, ETV3, CSMD2, DSCAML1, FER1L6, MIR1908, EPB41L4A, CALU, HCN1, AKR1C3, ACTL7A, MKNK1, KIF3B, MIR367, G6PC3,
ACOT4, ETV3L, BTK, COIL, LINC00327, CIP2A, CHODL, CACNG6, LOC100289673, HSPA14, C22orf39, ARHGAP21, GLT8D2, ESPL1, RNF32-DT, FBXO4, ALKBH7, FAM20A, IGF2BP2, MIR3914-2, KIR3DX1, MIR3193, LIFR, RTL10, CLDN12,
ADGRB3, MIR3129, DNAJC17, ATP8B3, LOC151484, MIR4505, DSEL, MIR4478, CITED2, IGF1, COPS4, CD83, ARLN, FLJ42102, GAPVD1, ETAA1, CWH43, LPAR2, KCNV1, HJV, DBP, B3GAT2, CCL24, MIR26B, GALNTL6,
IFNA14, MEI1, DEGS2, CCDC163, HAPLN2, CYB5D2, TASOR2, MARVELD2, ETS2, DIP2B
